Disease: Urinary Bladder Neoplasm
Species: Homo sapiens
Database: Rat Genome Database disease ontology annotations
Description: Tumors of the urinary bladder
Identifier: DOID:9009116
Synonyms: Bladder Neoplasm; Bladder Neoplasms; Bladder Tumor; Bladder Tumors; Urinary Bladder Neoplasms
Parent terms: is a bladder disease; is a Urologic Neoplasms
Child terms with annotated genes: urinary bladder cancer (4862)
Further genes annotated only to more specific terms: 4848
Evidence codes: IAGP association of genotype and phenotype

Genes annotated directly (14):
- BRCA1 (BRCA1 DNA repair associated): IAGP from ClinVar PMID:11504767
- BRCA2 (BRCA2 DNA repair associated): IAGP from ClinVar PMID:17924331; IAGP from ClinVar PMID:20104584
- CTNNB1 (catenin beta 1): IAGP from ClinVar PMID:10213482
- ERCC2 (ERCC excision repair 2, TFIIH core complex helicase subunit): IAGP from ClinVar PMID:25741868
- FGFR3 (fibroblast growth factor receptor 3): IAGP from ClinVar PMID:10; IAGP from ClinVar PMID:10053006; IAGP from ClinVar PMID:10607835; 5 more
- KDM6A (lysine demethylase 6A): IAGP from ClinVar PMID:23076834
- KRAS (KRas proto-oncogene, GTPase): IAGP from ClinVar PMID:15696205; IAGP from ClinVar PMID:16474404; IAGP from ClinVar PMID:25741868
- MSH6 (mutS homolog 6): IAGP from ClinVar PMID:28492532
- NF1 (neurofibromin 1): IAGP from ClinVar PMID:10712197
- PTEN (phosphatase and tensin homolog): IAGP from ClinVar PMID:10866302
- RB1 (RB transcriptional corepressor 1): IAGP from ClinVar PMID:10486322; IAGP from ClinVar PMID:10502774; IAGP from ClinVar PMID:10991691; 5 more
- TERT (telomerase reverse transcriptase): IAGP from ClinVar PMID:23348503
- TP53 (tumor protein p53): IAGP from ClinVar PMID:10411893; IAGP from ClinVar PMID:11782540
- TSC1 (TSC complex subunit 1): IAGP from ClinVar; IAGP from ClinVar PMID:10227394; IAGP from ClinVar PMID:24033266; 1 more
